Gene list: nuclear migration (GO:0007097)
Species: Caenorhabditis elegans
Database: WormEnrichr library GO Biological Process AutoRIF
Set type: genes linked to the term through PubMed papers that mention both

Genes (91):
- ags-3 (Activator of G protein signaling;TPR_REGION domain-containing protein;Tetratricopeptide repeat protein 28)
- akt-1 (Serine/threonine-protein kinase akt-1)
- anc-1 (Calponin-homology (CH) domain-containing protein;KASH domain-containing protein;Nuclear anchorage protein 1)
- baf-1 (Barrier-to-autointegration factor 1)
- bar-1 (Beta-catenin/armadillo-related protein 1)
- bicd-1 (Protein bicaudal D homolog)
- C25G6.3 (AMP-dependent synthetase/ligase domain-containing protein)
- cacn-1 (Splicing factor Cactin)
- cdh-3 (Cadherin-3)
- ced-10 (Ras-related protein ced-10)
- ceh-36 (Homeobox protein ceh-36)
- cwn-1 (Protein Wnt-1)
- cwn-2 (Protein Wnt-2)
- daf-12 (Nuclear hormone receptor HR3;Nuclear hormone receptor family member daf-12)
- daf-14 (Smad-related protein daf-14)
- daf-16 (Forkhead box protein O)
- daf-28 (uncharacterized protein)
- daf-3 (Smad protein daf-3)
- daf-36 (Cholesterol 7-desaturase)
- daf-5 (Ski protein homolog)
- daf-8 (Smad protein daf-8)
- dlc-1 (Dynein light chain 1, cytoplasmic)
- dyn-1 (Dynamin)
- ebp-2 (Calponin homology domain-containing protein)
- egal-1 (Egalitarian protein homolog)
- egl-20 (Protein Wnt)
- egl-43 (Zinc finger protein egl-43)
- emr-1 (Emerin homolog 1)
- fan-1 (Fanconi-associated nuclease;Fanconi-associated nuclease 1 homolog)
- fos-1 (Transcription factor fos-1)
- gpr-1 (G-protein regulator 1)
- him-4 (EGF-like domain-containing protein;Ig-like domain-containing protein)
- hsd-1 (3beta-hydroxysteroid dehydrogenase/Delta(5)-Delta(4) isomerase 1)
- ima-1 (Importin subunit alpha-1)
- ina-1 (Integrin alpha ina-1)
- ins-1 (Insulin-like peptide INSL5)
- ins-17 (Insulin-like peptide 17)
- ins-18 (INSulin related)
- ins-4 (putative insulin-like peptide beta-type 1)
- ins-6 (putative insulin-like peptide beta-type 5)
- ins-7 (Insulin-like peptide 7;putative insulin-like peptide beta-type 4)
- ist-1 (IRS-type PTB domain-containing protein)
- klc-2 (Kinesin light chain)
- lem-2 (LEM protein 2)
- lin-44 (Abnormal cell lineage protein 44)
- lin-5 (Spindle apparatus protein lin-5)
- lis-1 (Lissencephaly-1 homolog)
- lmn-1 (Lamin-1)
- mab-9 (T-box protein 12)
- mel-28 (Protein mel-28)
- mes-2 (Histone-lysine N-methyltransferase mes-2)
- mes-3 (Polycomb protein mes-3)
- mes-6 (Polycomb protein mes-6)
- mig-10 (Abnormal cell migration protein 10)
- mig-32 (Polycomb group RING finger protein 3 homolog mig-32)
- mls-2 (Homeobox protein mls-2)
- mpk-1 (Mitogen-activated protein kinase mpk-1)
- nhr-67 (Nuclear hormone receptor family member nhr-67)
- nhr-91 (Nuclear hormone receptor family member nhr-91)
- nmy-2 (Myosin-11)
- nud-2 (Protein nud-2)
- pac-1 (GTPase-activating protein pac-1;PH domain-containing protein;Rho-GAP domain-containing protein)
- par-3 (PDZ domain-containing protein;Partitioning defective protein 3)
- par-6 (Partitioning defective protein 6)
- pat-2 (Integrin alpha pat-2)
- pha-4 (Defective pharyngeal development protein 4)
- pkc-3 (Protein kinase C-like 3)
- rack-1 (Small ribosomal subunit protein RACK1)
- rad-51 (DNA repair protein RAD51 homolog)
- ran-1 (GTP-binding nuclear protein ran-1)
- rpm-1 (E3 ubiquitin-protein ligase rpm-1)
- rsef-1 (Ras and EF-hand domain-containing protein homolog)
- sad-1 (Serine/threonine kinase SAD-1)
- spat-3 (E3 ubiquitin-protein ligase RING2 homolog spat-3)
- sun-1 (Sun domain-containing protein 1)
- toca-1 (Transducer of Cdc42-dependent actin assembly protein 1 homolog)
- unc-115 (Actin-binding lim zn-finger protein limatin involved in axon guidance)
- unc-116 (Kinesin heavy chain)
- unc-30 (Homeobox domain-containing protein;Homeobox protein unc-30)
- unc-37 (Transcription factor unc-37)
- unc-4 (Homeobox protein unc-4)
- unc-5 (Netrin receptor unc-5)
- unc-53 (Adapter protein unc-53;Calponin-homology (CH) domain-containing protein)
- unc-73 (CRAL-TRIO domain-containing protein;DH domain-containing protein;Rho guanine nucleotide exchange factor 26;Triple functional domain protein)
- unc-83 (KASH domain-containing protein;Nuclear migration protein unc-83)
- unc-84 (Nuclear migration and anchoring protein unc-84)
- vab-10 (Calponin-homology (CH) domain-containing protein;GAR domain-containing protein;Microtubule-actin cross-linking factor 1;Nesprin-1;Spectrin beta chain)
- vab-23 (C4H2-type domain-containing protein)
- vab-3 (Paired box protein 6 homolog)
- zmp-1 (Matrix metalloproteinase-A)
- zyg-12 (Zygote defective protein 12)
